GO term: glycerol channel activity
Species: Pseudomonas aeruginosa PAO1
Database: Gene Ontology annotations
Description: Enables the energy-independent facilitated diffusion of glycerol through a transmembrane aqueous pore or channel.
Identifier: GO:0015254
Parent terms: is a glycerol transmembrane transporter activity; is a channel activity
Aspect: molecular function
Evidence codes: IBA biological aspect of ancestor; IEA electronic annotation

Genes annotated directly (1):
- glpF (glycerol uptake facilitator protein): enables, IBA; IEA
